# MAFF (MAF bZIP transcription factor F)

Organism: Homo sapiens
Source: ChEA3 tissue library, heart
Content: genes co-expressed with the factor in samples of this tissue

Co-expressed genes (300):
SERTAD1 FOSL2 ELL CSRNP1 GADD45B CH25H FAM43A PPP1R15A ITPRIP DDIT3 PLSCR1 ANKRD37 ADAMTS4 SBNO2 BEST1 SPSB1 SOCS3 UGCG CCL2 OSER1 C11orf96 IRF7 BATF3 KLF6 CEBPB
MYC COQ10B MARCHF3 ZFP36 TCIM MCL1 FOSL1 HES1 GCH1 NFIL3 ARID5B BIN3 NXT1 BCL3 CXCL2 ZBTB21 WHAMM ATF3 CD7 GPR35 CEBPD RND1 BCL10 TNIP3 PITPNC1
ARC LIF HELZ2 LMBR1L TRAPPC2B BHLHE40 CSF3 ZNF830 NFKBIE HERPUD1 SS18L2 SDCBP2 KLF10 NFKB2 CCL7 CH507-42P11.8 ETHE1 SLC19A2 PTPN1 RIPK2 PIGA TMEM70 AREG NR4A3 PDGFA
MMP19 DCUN1D3 METRNL C17orf67 EGR2 HBEGF ETS2 CHST5 JOSD1 SERP1 RASSF1 CDKN1A IL6R RNF122 TNFSF13B TNFRSF6B IRF1 TAF12 ATP1B3 JTB SLAMF1 RHEB RMND5B RGS16 JDP2
KLF4 CD55 GPANK1 SFT2D1 ADK H2AJ LENG9 ADAMTS1 PLAUR HSPA1B XBP1 C11orf91 ELF1 EMC8 EIF1AX SPTSSA TRMT10A SELE THBD PELI1 SEC61G CCL20 RP11-113I24.1 PTGIR RPS3AP46
THAP2 RAB20 SPHK1 KDSR CDC42SE1 CDC42EP2 ZNRD2 OASL CCDC9 STC1 CMB9-22P13.1 RP11-354K4.1 TGIF1 RASD1 AVPI1 PNO1 COX7C IL33R OSTF1 LYRM4 TRIML2 TMEM179B NR2C2AP ALG2 ALG5
JUNB C14orf119 AK6 NUMBL HIVEP3 IPMK GPR85 PPM1D KRT10-AS1 NDUFA2 OSGIN1 BTBD9 CLIC2 TOMM7 DEPP1 CCL8 CDADC1 RPS27L EAPP NGF PFDN2 DUSP8 ZNF263 TMEM79 RPS29
GCLM ISG15 BAG3 CLCF1 SPIDR TNFRSF12A SFT2D3 RP11-43P5.1 JUND KCNJ14 HSPA1A IFT57 SLC25A19 CD63 PUS1 NMRK1 SNORC NAP1L5 BTG3 SNRPG ARL13B NDRG1 RBX1 IL32 C18orf32
NFKBIZ DHRSX SOCS1 MID1IP1 MED31 MRPL52 ICAM1 POMP CA13 TNFSF9 RP11-38O23.4 CHST7 EDNRB ZNF394 SLU7 CXCL11 RP11-358L22.2 GADD45G POP4 MRPS14 SOWAHC GCC1 TBC1D23 GFPT2 DDX27
PIM3 JUN POLR2L TNIP2 CCNK DNAJB5P1 IGFLR1 RNF181 PSG2 TAF13 BMPR1B ROMO1 ZNF706 PNP DNAJC17 RPL36AL C4orf33 HSPA13 RP11-1099M24.7 DGKD ELL2 KLF5 CACYBP POLR3H C2CD4B
RNF39 NCR1 TMEM267 MCUB CHIC2 SMIM3 LITAF RFX2 CAAP1 CAMK2N1 CD83 BRD2 OAZ1 CCDC90B BCAS2 BTG1 CNIH4 TEX30 ARL4A CHMP5 NR4A1 ING1 NOCT TYW2 SECTM1
CCN1 SHLD3 LATS2 ARF6 P2RY11 RP11-345J4.5 GPR4 MED10 TXN CTD-2062F14.2 TFPI2 DIABLO LDLRAD2 GNL1 GOLT1B ZNF547 SLC30A7 HSPA6 RPS26 COMT CTBP2 USP36 JAM3 ZC3H12A HSPA5
